delayed rectifier potassium channel activity
Gallus gallus, Gene Ontology annotations

Enables the transmembrane transfer of a potassium ion by a delayed rectifying voltage-gated channel. A delayed rectifying current-voltage relation is one where channel activation kinetics are time-dependent, and inactivation is slow.

Identifier: GO:0005251
Parent terms: is a voltage-gated potassium channel activity
Aspect: molecular function
Evidence codes: IBA biological aspect of ancestor; IEA electronic annotation

Genes annotated directly (8):
- KCNA1 (potassium voltage-gated channel subfamily A member 1): enables, IBA; IEA
- KCNE1 (potassium voltage-gated channel subfamily E regulatory subunit 1): contributes to, IBA; IEA
- KCNE2 (potassium voltage-gated channel subfamily E regulatory subunit 2): contributes to, IBA; IEA
- KCNE3 (potassium voltage-gated channel subfamily E regulatory subunit 3): contributes to, IBA
- KCNE4 (potassium voltage-gated channel subfamily E regulatory subunit 4): contributes to, IBA
- KCNE5 (potassium voltage-gated channel subfamily E regulatory subunit 5): contributes to, IBA
- KCNH1 (potassium voltage-gated channel subfamily H member 1): enables, IBA; IEA
- KCNQ1 (potassium voltage-gated channel subfamily Q member 1): contributes to, IEA

Genes annotated directly: enables, IBA (6):
- KCNA3 (potassium voltage-gated channel subfamily A member 3)
- KCNC4 (potassium voltage-gated channel, Shaw-related subfamily, member 4)
- KCNA10 (potassium voltage-gated channel subfamily A member 10)
- KCNA6 (potassium voltage-gated channel subfamily A member 6)
- KCNC1 (potassium voltage-gated channel subfamily C member 1)
- KCNC2 (potassium voltage-gated channel subfamily C member 2)

Genes annotated directly: enables, IEA (4):
KCNH8, KCNH2, KCNH5, KCNB1
